BMS1
Homo sapiens, miEAA, miRTarBase mature

microRNAs (24):
hsa-miR-484, hsa-miR-2681-3p, hsa-miR-122-5p, hsa-miR-3907, hsa-miR-6766-3p, hsa-miR-3135b, hsa-miR-508-3p, hsa-miR-505-3p, hsa-miR-4782-3p, hsa-miR-4445-5p, hsa-miR-219b-5p, hsa-miR-6499-3p, hsa-miR-511-3p, hsa-miR-504-3p, hsa-miR-4793-5p, hsa-miR-219a-5p, hsa-miR-143-5p, hsa-miR-1296-5p, hsa-miR-96-3p, hsa-miR-16-5p, hsa-miR-30a-5p, hsa-miR-5698, hsa-miR-4430, hsa-miR-3652
